Disease: Thrombophilia, hereditary
Species: Homo sapiens
Database: DisGeNET, all sources
UMLS: C2584620
Class: Disease or Syndrome

Score 0.3 or more (1):
F5

Score below 0.1, mostly text-mined (16):
F2, MTHFR, PC, PROC, PROS1, ANXA5, SERPINC1, CPB2, ACE, IL6, JAK2, LPA, PLG, POU2F3, HAMP, IL31RA
